# ABC-type bile acid transporter activity (GO:0015432)

Organism: Homo sapiens
Source: miEAA, GO Annotations indirect mature

microRNAs (40):
- hsa-let-7a-3p
- hsa-let-7b-3p
- hsa-let-7f-1-3p
- hsa-miR-1-3p
- hsa-miR-105-5p
- hsa-miR-124-3p
- hsa-miR-125b-5p
- hsa-miR-1266-3p
- hsa-miR-1277-5p
- hsa-miR-138-2-3p
- hsa-miR-1538
- hsa-miR-155-5p
- hsa-miR-16-5p
- hsa-miR-192-5p
- hsa-miR-197-3p
- hsa-miR-23b-3p
- hsa-miR-300
- hsa-miR-3074-5p
- hsa-miR-324-5p
- hsa-miR-335-5p
- hsa-miR-33a-5p
- hsa-miR-381-3p
- hsa-miR-3924
- hsa-miR-4307
- hsa-miR-4433a-3p
- hsa-miR-4433b-3p
- hsa-miR-449b-3p
- hsa-miR-4666a-3p
- hsa-miR-4700-3p
- hsa-miR-4745-3p
- hsa-miR-6504-3p
- hsa-miR-6720-3p
- hsa-miR-6807-5p
- hsa-miR-7-1-3p
- hsa-miR-7-2-3p
- hsa-miR-7151-3p
- hsa-miR-7152-5p
- hsa-miR-7853-5p
- hsa-miR-8064
- hsa-miR-98-3p
